microRNA set: negative regulation of telomere maintenance via telomere lengthening (GO:1904357)
Species: Mus musculus
Database: miEAA, GO Annotations indirect mature

microRNAs (28):
mmu-miR-15a-5p mmu-miR-7a-5p mmu-miR-150-5p mmu-miR-5125 mmu-miR-1981-5p mmu-miR-17-5p mmu-miR-24-3p mmu-miR-26a-5p mmu-miR-5127 mmu-miR-3474 mmu-miR-294-3p mmu-miR-149-5p mmu-miR-340-5p mmu-miR-302a-3p mmu-miR-7b-5p mmu-miR-302d-3p mmu-miR-9-5p mmu-miR-19b-3p mmu-miR-3113-5p mmu-miR-1971 mmu-miR-297a-5p mmu-miR-105 mmu-miR-181a-5p mmu-miR-302b-3p mmu-miR-3110-5p
mmu-miR-295-3p mmu-miR-291a-3p mmu-miR-124-3p
